Organism: Xenopus laevis
Source: Xenbase phenotype annotations

Genes whose perturbation gives this phenotype (2):
- rab11a.L (RAB11A, member RAS oncogene family L homeolog): morpholino injection PMID:31813796
- rab11a.S (RAB11A, member RAS oncogene family S homeolog): CRISPR PMID:31813796; morpholino injection PMID:31813796

Phenotype: decreased size of the trachea
An abnormal reduction in the size of the trachea.
Identifier: XPO:0128581
Synonyms: abnormally small trachea
